# Microspherophakia and/or Megalocornea, with Ectopia Lentis and with or without Secondary Glaucoma

Organism: Homo sapiens
Source: Rat Genome Database disease ontology annotations
Evidence codes: IAGP association of genotype and phenotype

A rare disease characterized by smaller and more spherical lenses than normal bilaterally, an increased anteroposterior thickness of the lens, and highly myopic eyes. (OMIM)

Genes annotated directly (1):
- LTBP2 (latent transforming growth factor beta binding protein 2): IAGP from ClinVar; IAGP from OMIM; IAGP from ClinVar PMID:16199547; 3 more

Identifier: DOID:9006438
Synonyms: MSPKA
Parent terms: is a megalocornea; is a Microspherophakia; is a Ectopia Lentis
